carnitine palmitoyltransferase II deficiency
Danio rerio, Alliance of Genome Resources disease annotations

A lipid metabolism disorder characterized by an enzymatic defect that prevents long-chain fatty acids from being transported into the mitochondria.

Identifier: DOID:0060235
Synonyms: carnitine palmitoyl transferase 2 deficiency; carnitine palmitoyltransferase 2 deficiency; carnitine palmitoyltransferase deficiency type 2; CPT2 deficiency; CPT-II; CPT II deficiency
Parent terms: is a lipid metabolism disorder
Evidence codes: IEA electronic annotation

Associated genes (1):
- cpt2 (carnitine palmitoyltransferase 2): implicated via orthology, IEA based on CPT2 (Hsa)
